xenobiotic transport
Xenopus laevis, Gene Ontology annotations

The directed movement of a xenobiotic into, out of or within a cell, or between cells, by means of some agent such as a transporter or pore. A xenobiotic is a compound foreign to the organism exposed to it. It may be synthesized by another organism (like ampicilin) or it can be a synthetic chemical.

Identifier: GO:0042908
Parent terms: is a transport
Child terms with annotated genes: xenobiotic transmembrane transport (1); xenobiotic export from cell (2)
Aspect: biological process
Evidence codes: IEA electronic annotation

Genes annotated directly (2):
- abcg2.L (ATP binding cassette subfamily G member 2 (Junior blood group) L homeolog): acts upstream of or within, IEA
- abcg2.S (ATP binding cassette subfamily G member 2 (Junior blood group) S homeolog): acts upstream of or within, IEA

Further genes annotated to more specific terms (3):
slc47a1.L slc37a3.L slc47a2.S
